SGO1 (Saccharomyces cerevisiae): relations recorded in curated interaction databases

SGO1 interacts with CCR4 (BioGRID) [PMID 29158339]; CDC20 (BioGRID) [PMID 25236599]; CDH1 (BioGRID) [PMID 25236599]; NOP53 (BioGRID) [PMID 22875988]; NUF2 (BioGRID) [PMID 22875988]; SMC2 (BioGRID) [PMID 24945276]; SRP54 (BioGRID) [PMID 21765803]; SSA1 (IntAct) [PMID 19536198].